spinal cord association neuron differentiation (GO:0021527)
Homo sapiens, miEAA, GO Annotations indirect mature

microRNAs (18):
- hsa-miR-324-3p
- hsa-miR-210-3p
- hsa-miR-5001-3p
- hsa-miR-8485
- hsa-miR-141-3p
- hsa-miR-6738-3p
- hsa-miR-3189-5p
- hsa-miR-4758-3p
- hsa-miR-8064
- hsa-miR-200a-3p
- hsa-miR-552-5p
- hsa-miR-1913
- hsa-miR-1237-3p
- hsa-miR-6793-3p
- hsa-miR-302c-5p
- hsa-miR-5699-5p
- hsa-miR-4727-5p
- hsa-miR-18a-3p
